Organism: Sus scrofa
Source: Gene Ontology annotations
Aspect: molecular function
Evidence codes: IBA biological aspect of ancestor; IEA electronic annotation

Genes annotated directly (3):
- HHAT (hedgehog acyltransferase): enables, IBA; IEA
- ZDHHC16: enables, IEA; IBA
- ZDHHC5: enables, IEA; IBA

Genes annotated directly: enables, IEA (22):
- ZDHHC6
- ZDHHC3
- ZDHHC17
- ZDHHC22
- ZDHHC13
- ZDHHC20
- ZDHHC15
- ZDHHC8
- LOC102164641
- ZDHHC23
- ZDHHC2
- ZER1 (zyg-11 related cell cycle regulator)
- ZDHHC1 (zinc finger DHHC-type containing 1)
- ZDHHC9
- A0A5G2R2A0
- ZDHHC11 (zinc finger DHHC-type containing 11)
- ZDHHC19
- ZDHHC18
- ZDHHC24 (zinc finger DHHC-type containing 24)
- ZDHHC14
- ZDHHC21
- ZDHHC7

Further genes annotated to more specific terms (13):
CPT1A, CPT1B, CPT2, GLUL, KMT2C, LRAT, SPTLC1, SPTLC2, SPTLC3, SPTSSA, SPTSSB, YKT6, ZCCHC4

GO term: palmitoyltransferase activity
Catalysis of the transfer of a palmitoyl (CH3-[CH2]14-CO-) group to an acceptor molecule.
Identifier: GO:0016409
Parent terms: is a acyltransferase activity, transferring groups other than amino-acyl groups
Child terms with annotated genes: O-palmitoyltransferase activity (4); C-palmitoyltransferase activity (5); protein-cysteine S-palmitoyltransferase activity (29)
